Compound: BENZENESULFONAMIDE
Species: Homo sapiens
Database: Probes & Drugs

Targets (15):
- CA1 (carbonic anhydrase 1): biochemical pActivity 4.91
- CA12 (carbonic anhydrase 12): biochemical pActivity 5.7
- CA13 (carbonic anhydrase 13): biochemical pActivity 5.7
- CA14 (carbonic anhydrase 14): biochemical pActivity 5.7
- CA2 (carbonic anhydrase 2): biochemical pActivity 5.7
- CA3 (carbonic anhydrase 3): biochemical pActivity 5.7
- CA4 (carbonic anhydrase 4): biochemical pActivity 5.7
- CA5A (carbonic anhydrase 5A): biochemical pActivity 5.7
- CA5B (carbonic anhydrase 5B): biochemical pActivity 5.7
- CA6 (carbonic anhydrase 6): biochemical pActivity 5.53
- CA7 (carbonic anhydrase 7): biochemical pActivity 5.18
- CA9 (carbonic anhydrase 9): biochemical pActivity 5.7
- CAN2: biochemical pActivity 6.13
- NCE103: biochemical pActivity 5.63
- PLA2G7 (phospholipase A2 group VII): cellular pActivity 2.47
